Phenotype: Diaphyseal dysplasia
Species: Homo sapiens
Database: Human Phenotype Ontology gene annotations
Identifier: HP:0100252
Parent terms: is a Abnormal diaphysis morphology; is a Skeletal dysplasia

Genes with this phenotype in their diseases (5):
- TMEM53 (transmembrane protein 53): craniotubular dysplasia, Ikegawa type (OMIM:619727, 1/5)
- TBXAS1 (thromboxane A synthase 1): ghosal hematodiaphyseal dysplasia (OMIM:231095, 10/10)
- TMEM165 (transmembrane protein 165): TMEM165-congenital disorder of glycosylation (OMIM:614727, 3/3)
- NF1 (neurofibromin 1): 17q11 microdeletion syndrome (ORPHA:97685, very rare)
- SPRED1 (sprouty related EVH1 domain containing 1): Legius syndrome (ORPHA:137605)
